Organism: Rattus norvegicus
Source: Gene Ontology annotations
Aspect: biological process
Evidence codes: IEA electronic annotation; ISO sequence orthology; ISS sequence or structural similarity

Genes annotated directly (7):
- Srr (serine racemase): acts upstream of or within, ISO | involved in, IEA; ISO
- Shmt1 (serine hydroxymethyltransferase 1): involved in, ISO
- Ndp (norrin cystine knot growth factor NDP): acts upstream of or within, ISO
- Phgdh (phosphoglycerate dehydrogenase): acts upstream of or within, ISO
- Shmt2 (serine hydroxymethyltransferase 2): involved in, ISO
- Cbs (cystathionine beta synthase): involved in, ISS; IEA; ISO
- Psph (phosphoserine phosphatase): involved in, ISS; IEA; ISO

Further genes annotated to more specific terms (3):
Psat1, Agxt, Sds

GO term: L-serine metabolic process
The chemical reactions and pathways involving L-serine, the L-enantiomer of serine, i.e. (2S)-2-amino-3-hydroxypropanoic acid.
Identifier: GO:0006563
Synonyms: L-serine metabolism
Parent terms: is a proteinogenic amino acid metabolic process
Child terms with annotated genes: L-serine biosynthetic process (3); L-serine catabolic process (5)
